Relations of Homo sapiens SLC7A11 in curated interaction databases, through Pathway Commons

SLC7A11 interacts with ADAM7 (BioGRID) [PMID 33961781]; APOM (BioGRID) [PMID 33961781]; ARF6 (BioGRID) [PMID 34079125]; ARMC6 (BioGRID) [PMID 33961781]; BAAT (HPRD) [PMID 12763038]; CAV1 (BioGRID) [PMID 34079125]; CD44 (IntAct/BioGRID) [PMID 21397861, 30709928, 33878705]; CDC42 (BioGRID) [PMID 31871319]; CFTR (IntAct) [PMID 36012204]; CLEC2D (BioGRID) [PMID 33961781]; CLEC4E (BioGRID) [PMID 33961781]; CLUAP1 (BioGRID) [PMID 29615496]; CNPY3 (BioGRID) [PMID 36966971]; EGFR (BioGRID) [PMID 26980765]; EPHA2 (BioGRID) [PMID 33961781]; FADD (IntAct/BioGRID) [PMID 30561431]; HECTD3 (BioGRID) [PMID 33961781]; HRAS (IntAct/BioGRID) [PMID 30194290, 30639242]; HS2ST1 (BioGRID) [PMID 33961781]; IFT27 (IntAct) [PMID 27173435]; IFT70B (IntAct/BioGRID) [PMID 27173435]; ITLN1 (BioGRID) [PMID 33961781]; KCNK3 (IntAct) [PMID 36012204]; KLRB1 (BioGRID) [PMID 33961781]; KLRC2 (BioGRID) [PMID 33961781].
SLC7A11 interacts with KLRD1 (BioGRID) [PMID 33961781]; KRAS (IntAct/BioGRID) [PMID 30194290, 34079125]; KRTAP1-1 (IntAct/BioGRID) [PMID 32296183]; KRTAP1-3 (IntAct/BioGRID) [PMID 32296183]; LAMP1 (BioGRID) [PMID 34079125]; LGALS9 (BioGRID) [PMID 31995728]; LYN (BioGRID) [PMID 34079125]; MAD2L2 (IntAct/BioGRID) [PMID 29656893]; MAPK4 (BioGRID) [PMID 33961781]; MARCKS (BioGRID) [PMID 34079125]; NAAA (BioGRID) [PMID 33961781]; NFE2L2 (IntAct) [PMID 34591642]; NRAS (IntAct/BioGRID) [PMID 30194290, 30639242]; OTUB1 (BioGRID) [PMID 30709928, 33878705, 35234341, 35494004, 35700835]; PCBP2 (BioGRID) [PMID 36147463]; PHGDH (BioGRID) [PMID 36147463]; PPTC7 (BioGRID) [PMID 33961781]; RAB2A (BioGRID) [PMID 34079125]; RAC1 (BioGRID) [PMID 31871319]; RAC2 (BioGRID) [PMID 31871319]; RAC3 (BioGRID) [PMID 31871319]; RAMP3 (BioGRID) [PMID 33961781]; RHOA (BioGRID) [PMID 31871319]; RHOB (BioGRID) [PMID 31871319]; RHOC (BioGRID) [PMID 31871319].
SLC7A11 interacts with RHOD (BioGRID) [PMID 31871319]; RHOF (BioGRID) [PMID 31871319]; RHOG (BioGRID) [PMID 31871319]; RHOH (BioGRID) [PMID 31871319]; RHOJ (BioGRID) [PMID 31871319]; RHOQ (BioGRID) [PMID 31871319]; RHOU (BioGRID) [PMID 31871319]; RHOV (BioGRID) [PMID 31871319]; RND1 (BioGRID) [PMID 31871319]; RND2 (BioGRID) [PMID 31871319]; RND3 (BioGRID) [PMID 31871319]; RNF4 (BioGRID) [PMID 29180619]; SCN3B (BioGRID) [PMID 33961781]; SFTPA2 (BioGRID) [PMID 33961781]; SGCA (BioGRID) [PMID 33961781]; SLC3A2 (IntAct/BioGRID/HPRD) [PMID 12235164, 30709928, 32296183, 34709416]; SOCS2 (BioGRID) [PMID 35995846]; TERT (BioGRID) [PMID 23741361]; TGOLN2 (BioGRID) [PMID 35696571]; TMEM17 (IntAct/BioGRID) [PMID 26638075]; TMEM25 (BioGRID) [PMID 33961781]; TNFAIP3 (BioGRID) [PMID 35280420]; TNFSF8 (BioGRID) [PMID 33961781]; TRAF2 (IntAct/BioGRID) [PMID 30561431]; TRIM26 (BioGRID) [PMID 33869196].
SLC7A11 interacts with VSIG4 (BioGRID) [PMID 33961781].
SLC7A11 is in a complex with SLC3A2 (IntAct) [PMID 11417227, 14681455, 34880232, 36830670].